# negative regulation of chemokine (C-C motif) ligand 5 production

Organism: Bos taurus
Source: Gene Ontology annotations
Aspect: biological process
Evidence codes: IEA electronic annotation

Any process that stops, prevents, or reduces the frequency, rate, or extent of production of chemokine (C-C motif) ligand 5.

Genes annotated directly (2):
- MUL1 (mitochondrial E3 ubiquitin protein ligase 1): involved in, IEA
- ARG2 (arginase 2): involved in, IEA

Identifier: GO:0071650
Synonyms: negative regulation of CCL5 production; negative regulation of RANTES production; negative regulation of Regulated upon Activation, Normal T-cell Expressed, and Secreted production
Parent terms: is a negative regulation of chemokine production; is a regulation of chemokine (C-C motif) ligand 5 production
Regulates: negatively regulates chemokine (C-C motif) ligand 5 production
